PMC5321451-pone.0172498.s007.xlsx-up PM Vs N-Unnamed 7
Homo sapiens, Enrichr library Rummagene signatures

Study: PMC5321451
Set type: gene sets mined from supplementary tables of open-access papers
Resource: https://rummagene.com/

Labelled up (222):
FOXF2, MINAR1, CHSY3, COLGALT2, SSX5, PHACTR1, GZMB, CCL3, ENTHD1, FMN1, KCNN2, SSX9P, SHC4, CRTAC1, BTN2A1, GREB1, DPY19L1, TIMP2, ABCC2, CDH19, SCG2, AP1S2, CHST5, ABCB5, PAQR8,
LZTS1, BEST1, CXCL3, UNC80, FOXD3, CHST11, GMPR, LAMA1, TMEM163, ARMC9, BTN2A3P, LYPD1, TRPM1, CXCL10, NOX4, STEAP1B, DCT, IGF2BP3, ST6GALNAC3, SLFN5, IL24, MAGEA2, MAGEC2, TRIM51, SPP1,
HES6, HRK, SSX8P, MAGEA9, RNF157, TRIM64, BCL2A1, ZNF280B, GPR158, MIA, STK32A, WIPF1, ARNT2, TRIM43, KIAA1549L, TSPAN10, PNKD, GSDME, TRIM49D1, CFAP20DC, GZMH, GAPDHS, GNG2, SSX1, RGS1,
SSX6P, TRIM49C, MMP1, CHST6, RXRG, POU3F2, GPM6B, MYO5A, MAGEA2B, MMP10, UPP1, CDK5R1, TRPV2, TRIB2, SLC16A4, CTNNA2, SSX2, IGHMBP2, ANKRD44, FCRLB, FSTL5, SULT1C2, IL12RB2, VXN, ALX1,
PNMA2, IRF4, TRIM49, GPR19, CXCL2, KMO, CXCL1, SSX2B, PDE3B, SPRY4, FCRLA, OAS2, MAGEA11, MAGEA3, L1CAM, CRACD, ADAM10, TRIM64C, TRIM77, CXCL9, NRP2, EN2, MLANA, POPDC3, CCDC78,
PLOD3, TRIM49D2, ADAMDEC1, GDF15, PTPRG, TRIM43B, CITED1, MAGEA12, ETV5, NLGN1, IGSF11, CPN1, ADAM12, PRTG, DENND4B, TYR, SSX7, NRIP3, CSPG4, RHOBTB3, CNIH3, ETS1, DLL3, FMN2, EDNRB,
COL22A1, SSX4B, FCMR, QPRT, BAMBI, MMP13, ZNF697, LPGAT1, MAGEA10, CCL18, CXCL13, BACE2, GPR85, MMP3, HMCN1, GPR39, SERPINE2, CA14, KIF3C, S100A1, STRIP2, BICD1, TRIM49B, MAGEA1, TRIM63,
TUBB4A, STEAP1, PEG10, PHLDA1, S100B, ASB9, SEZ6L2, MAGEA9B, MBP, MAGEA4, MITF, PAX3, MAGEA8, ZBTB10, SNX10, SNCA, SLC45A2, TTYH2, PLP1, SGCD, FRMD5, BBS12, SSX4, GPR143, HOXB7,
LRP2, PMEL, SLC6A15, TRIM51G, TUBB2B, RGS20, HMGA2, MAGEA6, TRIM64B, WARS1, CCL3L3, ICAM1, CCL3L1, BTN2A2, PLA1A, ELOVL2, CYTL1, PLAT, PLXNC1, SSX3, HOXD13, SOX10
